DNA helicase complex
Escherichia coli K-12, Gene Ontology annotations

A protein complex that possesses DNA helicase activity.

Identifier: GO:0033202
Parent terms: is a catalytic complex
Child terms with annotated genes: Holliday junction helicase complex (3); single-stranded DNA-dependent ATP-dependent DNA helicase complex (3); DnaB-DnaG complex (2)
Aspect: cellular component
Evidence codes: IBA biological aspect of ancestor; IDA direct assay

Genes annotated directly (2):
- uvrD (DNA helicase II): part of, IDA PMID:10543970; IBA
- dnaB (replicative DNA helicase): part of, IDA PMID:3007474

Further genes annotated to more specific terms (6):
- dnaG (DNA primase)
- ruvA (Holliday junction branch migration complex subunit RuvA)
- recQ (ATP-dependent DNA helicase RecQ)
- recG (ATP-dependent DNA helicase RecG)
- mutL (DNA mismatch repair protein MutL)
- ruvB (Holliday junction branch migration complex subunit RuvB)
